Organism: Drosophila melanogaster
Source: GTRD 18.06
Method: at least one ChIP-seq meta-cluster of the factor in the promoter, -1000 to +100 bp from the transcription start site

Bound genes (2):
- klar (klarsicht)
- Vha68-2 (Vacuolar H[+] ATPase 68 kDa subunit 2)

Factor: hkb (huckebein)
